Phenotype: incus hypoplasia
Species: Mus musculus
Database: Mouse Genome Informatics, Mammalian Phenotype annotations of single-gene genotypes
Description: decrease in the number of normal cells in normal arrangement in the incus, typically resulting in decreased size
Identifier: MP:0030107
Synonyms: hypoplastic incus
Parent terms: is a small incus; is a middle ear ossicle hypoplasia

Genes whose perturbation gives this phenotype (2):
- Fgfr1 (fibroblast growth factor receptor 1): Fgfr1<tm9.1Sor>/Fgfr1<tm9.1Sor> PMID:26341559
- Tbx1 (T-box 1): Tbx1<tm1.1Dsr>/Tbx1<tm1.1Dsr> PMID:25209980
